Cell type: Proliferating cell, Undefined
Species: Homo sapiens
Database: CellMarker 2.0
Papers: A cellular census of human lungs identifies novel cell states in health and in asthma. Nature medicine 2019 (PMID 31209336)
Tissue: Undefined
Condition: normal

Marker genes (2):
- MKI67 (marker of proliferation Ki-67): experiment (PMID 31209336)
- TOP2A (DNA topoisomerase II alpha): experiment (PMID 31209336)
